Organism: Drosophila melanogaster
Source: FlyEnrichr library GO Biological Process 2018
Set type: genes annotated to a Gene Ontology biological process

Genes (10):
- Cpsf100 (Cleavage and polyadenylation specificity factor 100)
- FLASH (FLICE-associated huge protein)
- Sym (Symplekin)
- Trf4-2 (Topoisomerase related function 4-2)
- Trf4-1 (Topoisomerase related function 4-1)
- Lsm11 (Lsm11)
- Fip1 (Factor interacting with poly(A) polymerase 1)
- Slbp (Stem-loop binding protein)
- Cpsf73 (Cleavage and polyadenylation specificity factor 73)
- Lsm10 (Lsm10)

Gene list: histone mRNA metabolic process (GO:0008334)
